ticlopidine CTD 00006894
Homo sapiens, Enrichr library DSigDB

Set type: genes related to a drug: targets, kinase assay hits, perturbation signatures and literature links
Resource: http://tanlab.ucdenver.edu/DSigDB/DSigDBv1.0/

Genes (18):
- CYP2C19 (cytochrome P450 family 2 subfamily C member 19)
- CYP3A5 (cytochrome P450 family 3 subfamily A member 5)
- CASP3 (caspase 3)
- ABCB11 (ATP binding cassette subfamily B member 11)
- CYP2D6 (cytochrome P450 family 2 subfamily D member 6 (gene/pseudogene))
- CYP2C9 (cytochrome P450 family 2 subfamily C member 9)
- UGT1A1 (UDP glucuronosyltransferase family 1 member A1)
- HMOX1 (heme oxygenase 1)
- CYP1A2 (cytochrome P450 family 1 subfamily A member 2)
- ABCC2 (ATP binding cassette subfamily C member 2)
- THBS1 (thrombospondin 1)
- CYP3A4 (cytochrome P450 family 3 subfamily A member 4)
- CYP2B6 (cytochrome P450 family 2 subfamily B member 6)
- MAP3K3 (mitogen-activated protein kinase kinase kinase 3)
- MAP4K2 (mitogen-activated protein kinase kinase kinase kinase 2)
- ESR1 (estrogen receptor 1)
- CASP7 (caspase 7)
- CYP2C8 (cytochrome P450 family 2 subfamily C member 8)
